Organism: Danio rerio
Source: FishEnrichr library Anatomy GeneRIF
Set type: genes linked to the term through PubMed papers that mention both

Genes (430):
100885853, actc2, acvrl1, adcyap1a, ahi1, akap12b, akt1, alcamb, aldh1a3, amotl2a, anos1a, apela, aplnra, appa, appb, ar, arhgap18, arl6, arl6ip1, asic2, asic4a, asic4b, atp1b3a, bbs9, bcl2l1,
bcl6aa, bhlha15, bhlhe22, bmp5, bmper, bnip3lb, boc, bptf, brca2, brd2a, calcr, calr, casr, cc2d2a, ccdc80, ccnd1, cdh1, cdh5, cdh7a, cdk5, cdkl1, cdo1, cdon, cdx1a, cebpa,
celsr3, cemip2, cga, chodl, chrd, chsy1, chuk, cldnb, clocka, clrn1, cnr1, cntn1a, col12a1a, col2a1a, col4a5, col4a6, crb2a, crb2b, crim1, crip2, cryaa, csrnp1a, ctcf, cxcr4b, cyp11a1.1,
cyp11a1.2, cyp19a1b, cyp26c1, dbx1b, dcaf7, ddx39ab, desi2, diaph2, dkk1b, dlx5a, dlx6a, dmbx1a, dmbx1b, dmd, dmrta2, dnmt1, dpysl2b, dpysl3, draxina, dre-mir-137-1, dre-mir-137-2, dtnba, dusp6, dyrk1b, dzank1,
eaf2, ebf2, eda, edar, efemp2a, efnb2a, egfl6, egfl7, egr2b, emx3, enc3, epb41l5, epha4a, ephb4a, erbb2, esrra, etv4, etv5a, fabp2, fabp7a, fgf16, fgf23, fgf5, fgfr1a, fgfr2,
fgfrl1a, fgfrl1b, fli1rs, flt4, foxa2, foxe3, foxg1a, foxi2, foxi3a, foxi3b, foxo3b, foxp2, fras1, frem1a, frem1b, frem2a, frem2b, frem3, fzd2, fzd7b, fzd8a, fzd9b, gata2b, gata4, gbx1,
gcm2, get1, gfap, gh1, gja1b, gli2b, gna13b, gnb5b, gpc4, gpia, gpib, grid2, grk3, grk5, gsc, gsk3ba, guca1c, hapln1a, haus3, hdac3, heg1, her11, her12, her15.2, her8a,
hes3, hes4, hey2, hhex, hmmr, hmx4, hnf1ba, hoxb1a, hps5, hsf4, htt, id2a, ift172, ift57, ift88, igf1, ihha, ildr1b, inaa, iqgap2, irf6, irf8, irx1b, irx3a, irx3b,
irx4a, isl1a, isl2a, itgb1a, jag1a, kank2, kcnh6a, kcnn1b, kdm6ba, kdm6bb, kera, kif11, kif3a, kif7, kiss1, kiss1ra, kiss2, klf17, klf2a, klf7a, krit1, lgr4, lgr6, lhx2b, lhx9,
lmo4b, lmx1bb, LOC101885606, LOC110438496, lpar3, lrp5, lum, lye, mab21l1, mab21l2, mafba, map1b, mecom, med10, med12, mef2ca, meox1, metap2b, mib1, mir126a, mir27b, mir9-7, mmp15a, mmp15b, mmp2,
mmp25b, mmp9, mpx, mst1, myb, mych, mycn, myo5b, myt1lb, nanog, ncln, nectin1a, nectin1b, nf2b, ninl, nkx1-2a, nkx1-2b, nkx2.4b, nkx2.7, nlk2, nocta, noctb, nol9, nos2b, npas4l,
nphp4, npnta, nppa, nppb, nr2e1, nr2e3, nr2f1a, nr3c1, nrarpa, nrarpb, ntf3, ntrk1, ntrk2a, ntrk3a, numb, oc90, ogg1, olig4, opn5, osr1, otpb, otx1, p4ha2, pak2a, pals1a,
pard3ab, pax1b, pax5, pax9, pbx2, pbx4, pcdh17, pdgfra, pdlim7, per2, pikfyve, pitx2, plcg1, plxnb2a.1, plxnb2b, plxnd1, poc1b, pomca, popdc2, ppp1r14aa, prdm12b, prdm5, ptch1, ptena, ptenb,
pth1r, pthlha, ptk2ab, ptk7b, ptpn9a, rab8a, rac3b, rap1b, rax, ren, rfng, rho, ripply1, rnf111, rnf207b, rnf213a, robo2, rock2a, rtn4a, rtn4b, runx1, sae1, satb2, scinla, scinlb,
scrib, scube3, selp, sema3aa, serpine1, sfrp1a, sgca, shox2, sim1a, six3b, slc26a3.1, slc26a4, slc26a6l1, slit1a, smad2, smad3b, smarca4a, smoc2, snai1a, snw1, sost, sox10, sox11b, sox18, sox3,
sox4a, sox6, sox7, spns2, stc1, stc1l, stmn4, svep1, tac1, tbx1, tbx2a, tbx6, tcf7l1b, tdgf1, tet3, tfap2c, tgfb2, tgfb3, tjp1a, tjp2b, tjp3, tlc, tmsb4x, tnfa, traf2a,
trappc11, trpv4, tshz1, twist2, twist3, uhrf1, urb2, urp1, urp2, vangl2, vcanb, vhl, vipr2, vps18, vps39, vsx1, wls, wnt3, wnt4, wnt8-2, wnt8b, wnt9a, wt1a, zic2b, zic3,
zic4, zmiz2, znf503, znf574, znfl1

Gene list: portion of tissue
